Organism: Mus musculus
Source: Alliance of Genome Resources curated wild-type expression
Aspect: anatomical structure

Genes expressed here (2):
- Ccn1 (cellular communication network factor 1): (TS17, RNA in situ) PMID:20641097; (TS19, RNA in situ) PMID:20641097
- Cdkn2a (cyclin dependent kinase inhibitor 2A): (TS21, knock-in reporter) PMID:19465598

Structure: left umbilical artery
Identifier: EMAPA:16544
Parent terms: is a prosencephalon roof plate; part of umbilical artery embryonic part
